Set: Connecting Tubule Intercalated Cell Type A - Kidney
Species: Homo sapiens
Database: Enrichr library HuBMAP ASCTplusB augmented 2022
Set type: marker genes of a cell type
Resource: https://hubmapconsortium.github.io/ccf-asct-reporter/

Genes (103):
PLG, PRLR, ACY3, ATP6V0D2, SLC26A7, KLKB1, SLC28A1, FOXI1, SCNN1G, F11, NR0B2, BSND, TMEM207, GLYATL1, AQP6, PBLD, CLDN8, SLC13A1, NPY6RP, KCNJ1, TRPM3, HMGCS2, WDR72, TREH, SERPINA5,
TMEM213, CLCNKA, RANBP3L, GBA3, ACSM2B, SLC22A11, NAT8, ESRRG, SLC16A12, ACSM2A, LRRC19, PTGER3, ANGPTL3, ADH1B, CUBN, ANKS4B, GLYAT, ALDH8A1, FAM151A, IYD, ADH6, GGT6, AGXT2, SERPINA4, SLC13A2,
SMIM24, ACMSD, RALYL, RERGL, TSPAN8, AQP2, SLC5A12, ADH1C, FCAMR, BKGD, PLPPR1, SLC6A13, KCNJ10, AZGP1, PIK3C2G, HRG, CH507-396I9.3, MCCD1, CKMT2, SLC4A1, DIO1, AP000322.53, SLC47A2, SLC36A2, RNF152,
FXYD4, CLNK, KNG1, BHMT, AFM, SLC8A1, RBP5, NPR3, BBOX1, RP11-690G19.4, RHBG, EPCIP, HNF4A, HEPACAM2, MTTP, DEFB1, TMEM174, DDC, TMEM72, ATP6V1G3, C7, C16orf89, SLC22A12, TMEM52B, ALB,
ENPP6, ERICH4, CLCNKB
